regulation of gastrulation
Canis lupus familiaris, Gene Ontology annotations

Any process that modulates the rate or extent of gastrulation. Gastrulation is the complex and coordinated series of cellular movements that occurs at the end of cleavage during embryonic development of most animals.

Identifier: GO:0010470
Parent terms: is a regulation of anatomical structure morphogenesis; is a regulation of embryonic development
Regulates: regulates gastrulation
Child terms with annotated genes: positive regulation of gastrulation (2)
Aspect: biological process
Evidence codes: IEA electronic annotation

Genes annotated directly (1):
- CRB2 (crumbs cell polarity complex component 2): involved in, IEA

Further genes annotated to more specific terms (2):
LHX1, OSR1
